# Hepatocellular carcinoma

Organism: Mus musculus
Source: miEAA, MNDR precursor

microRNAs (6):
mmu-mir-122 mmu-mir-181d mmu-mir-29a mmu-mir-191 mmu-mir-221 mmu-mir-181b-1
